microRNA set: multi-pass translocon complex (GO:0160064)
Species: Homo sapiens
Database: miEAA, GO Annotations indirect mature

microRNAs (196):
hsa-miR-4253, hsa-miR-6875-3p, hsa-miR-7151-3p, hsa-miR-454-3p, hsa-miR-4723-3p, hsa-miR-1277-5p, hsa-miR-6859-3p, hsa-miR-5191, hsa-miR-3945, hsa-miR-5100, hsa-miR-6769b-3p, hsa-miR-5011-5p, hsa-miR-33a-3p, hsa-miR-153-5p, hsa-miR-4649-3p, hsa-miR-30a-5p, hsa-miR-3135b, hsa-miR-1251-5p, hsa-miR-331-3p, hsa-miR-4423-5p, hsa-miR-6500-3p, hsa-miR-4257, hsa-miR-4430, hsa-miR-6808-5p, hsa-miR-4786-5p,
hsa-miR-320a-3p, hsa-miR-26b-5p, hsa-miR-4252, hsa-miR-21-5p, hsa-miR-6893-5p, hsa-miR-130a-3p, hsa-miR-8066, hsa-miR-4782-5p, hsa-miR-940, hsa-miR-6720-5p, hsa-miR-3183, hsa-miR-7-5p, hsa-miR-500a-3p, hsa-miR-2467-3p, hsa-miR-548ae-3p, hsa-miR-4295, hsa-miR-6501-5p, hsa-miR-4659a-3p, hsa-miR-151a-5p, hsa-miR-6763-3p, hsa-let-7e-5p, hsa-miR-7160-5p, hsa-miR-548ac, hsa-miR-3652, hsa-miR-6515-5p,
hsa-miR-452-3p, hsa-miR-3616-3p, hsa-miR-1249-5p, hsa-miR-93-5p, hsa-miR-4456, hsa-miR-96-3p, hsa-miR-517-5p, hsa-miR-17-5p, hsa-miR-548bb-3p, hsa-miR-4474-5p, hsa-miR-4280, hsa-miR-582-3p, hsa-miR-325, hsa-miR-3666, hsa-miR-3614-5p, hsa-miR-4671-5p, hsa-miR-1827, hsa-miR-10a-5p, hsa-miR-548d-3p, hsa-miR-92a-3p, hsa-miR-6504-3p, hsa-miR-548aj-3p, hsa-miR-22-5p, hsa-miR-6797-5p, hsa-miR-6877-3p,
hsa-miR-520h, hsa-miR-3163, hsa-miR-1255b-2-3p, hsa-miR-5587-3p, hsa-miR-766-3p, hsa-miR-939-3p, hsa-miR-4478, hsa-miR-6771-5p, hsa-miR-106a-5p, hsa-miR-548z, hsa-miR-98-5p, hsa-miR-675-5p, hsa-miR-1226-3p, hsa-miR-222-3p, hsa-miR-532-3p, hsa-miR-1299, hsa-miR-744-3p, hsa-miR-2681-3p, hsa-miR-3609, hsa-miR-3622b-5p, hsa-miR-877-5p, hsa-miR-4524b-3p, hsa-miR-125a-3p, hsa-miR-6862-5p, hsa-miR-7110-3p,
hsa-miR-106a-3p, hsa-miR-409-3p, hsa-miR-5580-5p, hsa-miR-485-5p, hsa-miR-6873-3p, hsa-miR-484, hsa-miR-6833-3p, hsa-miR-4650-5p, hsa-miR-5197-5p, hsa-miR-7703, hsa-miR-6889-3p, hsa-miR-151b, hsa-miR-6741-3p, hsa-miR-4677-5p, hsa-miR-6807-5p, hsa-miR-6729-3p, hsa-miR-3131, hsa-miR-376c-5p, hsa-miR-615-3p, hsa-miR-548am-3p, hsa-miR-203a-3p, hsa-miR-376b-5p, hsa-miR-190a-3p, hsa-miR-548j-3p, hsa-miR-34b-3p,
hsa-miR-4501, hsa-miR-661, hsa-miR-7851-3p, hsa-miR-301b-3p, hsa-miR-365b-3p, hsa-miR-611, hsa-miR-4753-3p, hsa-miR-2116-5p, hsa-miR-3942-3p, hsa-miR-20a-5p, hsa-miR-6849-5p, hsa-miR-301a-3p, hsa-miR-548aq-3p, hsa-miR-520g-3p, hsa-miR-504-3p, hsa-miR-618, hsa-miR-5690, hsa-miR-660-5p, hsa-miR-6747-3p, hsa-miR-152-5p, hsa-miR-516b-5p, hsa-miR-6819-3p, hsa-miR-4511, hsa-miR-3064-3p, hsa-miR-6512-3p,
hsa-miR-5706, hsa-miR-548s, hsa-miR-548x-3p, hsa-miR-3681-5p, hsa-miR-192-5p, hsa-miR-619-3p, hsa-miR-130b-3p, hsa-miR-1260b, hsa-miR-4793-3p, hsa-miR-410-3p, hsa-miR-122-5p, hsa-miR-877-3p, hsa-miR-6817-3p, hsa-miR-548ah-3p, hsa-let-7b-5p, hsa-miR-3926, hsa-miR-4659b-3p, hsa-miR-4768-5p, hsa-miR-548ah-5p, hsa-miR-4486, hsa-miR-3929, hsa-miR-6787-3p, hsa-miR-4649-5p, hsa-miR-196a-5p, hsa-miR-130b-5p,
hsa-miR-5591-3p, hsa-miR-508-5p, hsa-miR-6809-3p, hsa-miR-8087, hsa-miR-4698, hsa-miR-149-5p, hsa-miR-769-5p, hsa-miR-6884-5p, hsa-miR-1976, hsa-miR-362-5p, hsa-miR-548h-3p, hsa-miR-6849-3p, hsa-miR-215-5p, hsa-miR-6746-5p, hsa-miR-106b-5p, hsa-miR-665, hsa-miR-1250-3p, hsa-miR-4707-5p, hsa-miR-6729-5p, hsa-miR-365a-3p, hsa-miR-628-3p
